Organism: Candida parapsilosis CDC317
Source: Gene Ontology annotations
Aspect: biological process
Evidence codes: IEA electronic annotation

Genes annotated directly (1):
- CDC28 (cyclin-dependent serine/threonine-protein kinase): acts upstream of or within, IEA

GO term: negative regulation of mitotic telomere tethering at nuclear periphery
Any process that stops, prevents or reduces the frequency, rate or extent of mitotic telomere tethering at nuclear periphery.
Identifier: GO:1904537
Synonyms: down regulation of mitotic telomere tethering at nuclear periphery; down-regulation of mitotic telomere tethering at nuclear periphery; downregulation of mitotic telomere tethering at nuclear periphery
Parent terms: is a negative regulation of biological process; is a regulation of mitotic telomere tethering at nuclear periphery
Regulates: negatively regulates mitotic telomere tethering at nuclear periphery
